Gene list: H3K36me3 Treg Primary Cells
Species: Homo sapiens
Database: Enrichr library Epigenomics Roadmap HM ChIP-seq
Set type: genes marked by a histone modification in a cell type, from ChIP-seq
Resource: http://www.roadmapepigenomics.org/

Genes (59):
- BRD4 (bromodomain containing 4)
- CDRT4 (CMT1A duplicated region transcript 4)
- CHML (CHM like Rab escort protein)
- CLDN15 (claudin 15)
- CNTRL (centriolin)
- DPH3 (diphthamide biosynthesis 3)
- DPH3P1 (diphthamide biosynthesis 3 pseudogene 1)
- DQX1 (DEAQ-box RNA dependent ATPase 1)
- DUSP28 (dual specificity phosphatase 28)
- GPR52 (G protein-coupled receptor 52)
- GVINP1 (GTPase, very large interferon inducible pseudogene 1)
- IGSF6 (immunoglobulin superfamily member 6)
- ITPRIP (inositol 1,4,5-trisphosphate receptor interacting protein)
- JMJD7-PLA2G4B (JMJD7-PLA2G4B readthrough)
- KDM6B (lysine demethylase 6B)
- KRT10 (keratin 10)
- LRRC37A (leucine rich repeat containing 37A)
- LRRC37A2 (leucine rich repeat containing 37 member A2)
- LRRC37A3 (leucine rich repeat containing 37 member A3)
- LRRC37B (leucine rich repeat containing 37B)
- MIR103A2 (microRNA 103a-2)
- MIR106B (microRNA 106b)
- MIR142 (microRNA 142)
- MIR15A (microRNA 15a)
- MIR16-1 (microRNA 16-1)
- MIR185 (microRNA 185)
- MIR186 (microRNA 186)
- MIR195 (microRNA 195)
- MIR199A1 (microRNA 199a-1)
- MIR22 (microRNA 22)
- MIR221 (microRNA 221)
- MIR23A (microRNA 23a)
- MIR24-2 (microRNA 24-2)
- MIR26A2 (microRNA 26a-2)
- MIR26B (microRNA 26b)
- MIR27A (microRNA 27a)
- MIR3064 (microRNA 3064)
- MIR328 (microRNA 328)
- MIR374C (microRNA 374c)
- MIR491 (microRNA 491)
- MIR497 (microRNA 497)
- MIR877 (microRNA 877)
- MIR93 (microRNA 93)
- MIRLET7A1 (microRNA let-7a-1)
- MIRLET7F1 (microRNA let-7f-1)
- NNAT (neuronatin)
- OR10AD1 (olfactory receptor family 10 subfamily AD member 1)
- PITPNM2 (phosphatidylinositol transfer protein membrane associated 2)
- PLA2G4B (phospholipase A2 group IVB)
- PLEKHG4 (pleckstrin homology and RhoGEF domain containing G4)
- POU5F2 (POU domain class 5, transcription factor 2)
- RDH5 (retinol dehydrogenase 5)
- SEC31B (SEC31 homolog B, COPII component)
- SLC13A3 (solute carrier family 13 member 3)
- SLC16A7 (solute carrier family 16 member 7)
- SNORA64 (small nucleolar RNA, H/ACA box 64)
- SNORD34 (small nucleolar RNA, C/D box 34)
- VSIG1 (V-set and immunoglobulin domain containing 1)
- YY2 (YY2 transcription factor)
